# regulation of canonical NF-kappaB signal transduction

Organism: Canis lupus familiaris
Source: Gene Ontology annotations
Aspect: biological process
Evidence codes: IBA biological aspect of ancestor; IEA electronic annotation

Any process that modulates the canonical NF-kappaB signaling cascade.

Genes annotated directly (4):
- PPM1N (protein phosphatase, Mg2+/Mn2+ dependent 1N (putative)): involved in, IBA
- TRAF4 (TNF receptor associated factor 4): involved in, IBA; IEA
- TRAF5 (TNF receptor associated factor 5): involved in, IBA; IEA
- OPTN (optineurin): involved in, IBA; IEA

Genes annotated directly: involved in, IEA (21):
A0A8I3N543, CARD8, CLEC7A, DAB2IP, F2RL1, IKBKG, IL1B, PBLD, PDPK1, PLCG2, RNF41, SPHK2, TIFA, TIFAB, TNF, TNIP2, TNIP3, TRAF2, TRAF3, TRAF6, WNT5A

Further genes annotated to more specific terms (157):
LTBR, BCL10, S100A3, RELA, RIOK3, IKBKE, CHUK, CARD9, LPAR1, LTF, PPP2CB, TRIM25, CCL21, TICAM2, ITCH, NFKBIA, NLRC5, MYD88, F2R, REL, NR1H4, PRKN, NKIRAS2, RHOA, GAPDH,
SNIP1, HUWE1, NLRX1, UNC5CL, CD40LG, TRADD, NFAT5, SHARPIN, LTA, FASLG, TRIM59, NOD1, TLR8, RIPK1, ARRB2, INS, LURAP1L, EDA, S100A12, S100A4, DDX1, CUL1, TRIM38, TRIM28, INAVA,
CYLD, CFLAR, RHOH, TIRAP, IL1RAP, BIRC2, ALPK1, NOD2, TLE1, TNFAIP3, IL1A, OTUD7B, ANKRD17, PELI2, TAB2, RBCK1, MAP3K13, A0A8I3PCP5, SPI1, NFKBIL1, SLCO3A1, CASP10, TLR4, TNFSF14, TAB3,
CHRNA7, NR1D1, CARD14, JMJD8, LOC119877539, ESR1, TRAF3IP2, PINK1, MAVS, TNFRSF11A, TNIP1, PYCARD, AZI2, LURAP1, TMEM101, NLRP6, TRIM32, NLRC3, S100A13, CAMK2A, LOC100686569, MAP3K3, RIPK2, TERF2IP, DDRGK1,
FADD, FBXO7, IRAK2, PIM2, IRAK1, TGFBR3, DDX21, TSPAN6, CD36, AKAP13, CD200, NR2C2, MTDH, MALT1, TRIM62, CACTIN, UBE2V1, NUP62, HTR2B, TMEM9B, LRRC19, TANK, RNF31, NKIRAS1, TLR2,
NLRP12, C15orf39, USP10, FAF1, ROR1, CARD11, PARP1, CCDC22, TMC8, TGFB1, NEK6, SIVA1, MAP3K7, LOC102157101, CCL19, MAPKBP1, ANXA4, EDAR, TLR9, TRIM22, IKBKB, CAV1, IRAK1BP1, TICAM1, TLR3,
PRKCB, ILK, USP20, TNFRSF19, DHX36, DHX15, TAX1BP1

Identifier: GO:0043122
Synonyms: regulation of I-kappaB kinase/NF-kappaB cascade; regulation of I-kappaB kinase/NF-kappaB signaling
Parent terms: is a regulation of intracellular signal transduction
Regulates: regulates canonical NF-kappaB signal transduction
Child terms with annotated genes: positive regulation of canonical NF-kappaB signal transduction (124); negative regulation of canonical NF-kappaB signal transduction (50)
